suz12
Homo sapiens, Harmonizome dataset GeneRIF Biological Term Annotations

SUZ12 polycomb repressive complex 2 subunit. This zinc finger gene has been identified at the breakpoints of a recurrent chromosomal translocation reported in endometrial stromal sarcoma. Recombination of these breakpoints results in the fusion of this gene and JAZF1. The protein encoded by this gene contains a zinc finger domain in the C terminus of the coding region. [provided by RefSeq, Jul 2009] (NCBI Entrez Gene Database, 23512)

Set type: biological term
Association: gene-biological term associations from literature-supported statements describing functions of genes
Measurement: association by literature curation

Genes (15):
- YY1 (YY1 transcription factor)
- CEBPD (CCAAT enhancer binding protein delta)
- MIR200B (microRNA 200b)
- DRD4 (dopamine receptor D4)
- PRMT5 (protein arginine methyltransferase 5)
- MALAT1 (metastasis associated lung adenocarcinoma transcript 1)
- HOTAIR (HOX transcript antisense RNA)
- SUZ12 (SUZ12 polycomb repressive complex 2 subunit)
- EED (embryonic ectoderm development)
- HRK (harakiri, BCL2 interacting protein)
- PLK1 (polo like kinase 1)
- WDR77 (WD repeat domain 77)
- ZMYM2 (zinc finger MYM-type containing 2)
- SLC22A1 (solute carrier family 22 member 1)
- EZH2 (enhancer of zeste 2 polycomb repressive complex 2 subunit)
